# purine nucleotide catabolic process (GO:0006195)

Organism: Homo sapiens
Source: miEAA, GO Annotations indirect mature

microRNAs (23):
hsa-miR-223-5p hsa-miR-30a-5p hsa-miR-511-3p hsa-miR-455-5p hsa-let-7e-5p hsa-miR-567 hsa-miR-124-3p hsa-miR-6836-3p hsa-miR-206 hsa-miR-6829-3p hsa-miR-1-3p hsa-miR-6778-3p hsa-miR-550b-2-5p hsa-miR-613 hsa-miR-4709-5p hsa-miR-297 hsa-miR-550a-5p hsa-miR-215-5p hsa-miR-1271-3p hsa-miR-92a-3p hsa-miR-550a-3-5p hsa-miR-6791-3p hsa-miR-192-5p
